Organism: Homo sapiens
Source: Enrichr library Elsevier Pathway Collection
Set type: genes taking part in a curated pathway
Resource: http://www.transgene.ru/disease-pathways/

Genes (11):
- NOS1 (nitric oxide synthase 1)
- AKT1 (AKT serine/threonine kinase 1)
- DRD2 (dopamine receptor D2)
- RGS19 (regulator of G protein signaling 19)
- DRD3 (dopamine receptor D3)
- ADCY5 (adenylate cyclase 5)
- DRD4 (dopamine receptor D4)
- PDPK1 (3-phosphoinositide dependent protein kinase 1)
- CAMK2A (calcium/calmodulin dependent protein kinase II alpha)
- PTGS2 (prostaglandin-endoperoxide synthase 2)
- PLA2G4A (phospholipase A2 group IVA)

Set: Dopamine Action in CSD Progression
